Transcription factor: OTX1 (orthodenticle homeobox 1)
Species: Homo sapiens
Database: ChEA3 tissue library, heart
Content: genes co-expressed with the factor in samples of this tissue

Co-expressed genes (300):
ITLN2, ENO1P2, PRDM1, FGD6, SLC10A4, TXNP5, FOLR1, SKA1, RSL24D1P8, ISL1, NPAS4, BPIFA1, NKX3-1, CAPN13, FZD5, LRRN1, NCAPD2P1, AP000563.2, ZBTB39, RP11-551G24.2, PGLYRP4, DGKK, SALL1, INSM1, CSNK2A2,
FLRT3, WFDC2, TOX3, MINAR1, PRIM1, RSL24D1P3, CCKBR, NRP2, RPS3AP34, RP11-8H2.1, LSM12P1, LRIG3, PRSS3P2, TRIM71, RAD51AP1, GPR50, GPR179, PRSS1, RP11-589M4.4, ZNF93, RP11-627K11.3, KRT18, PROM1, PSTPIP2, RP11-129B9.1,
GRHL2, NOP56P3, NR6A1, SYT10, ZSWIM6, ATP5MFP6, FOXA1, LYPD6, FKBP1AP2, BNIP3P27, HNF1B, SGPL1, ZFHX2, RFWD3, CBLN2, ATP6V0A2, FAM89A, TET3, JTBP1, AGKP1, DRC2, SLC2A3, RP11-8P13.1, CIT, NEMP1,
BMPER, CTC-260E6.7, EDARADD, NPM1P43, SENP1, VN1R81P, RP11-107F6.4, TPM3P9, RRM2, H2AZ1, ZNF280B, STOX1, SLC17A8, APELA, HHEX, SCAF4, ANKRD61, PRKD1, BRAP, LYPD6B, KLF3P1, CDC6, RP11-501C14.7, NOL4, ADAMTS18,
RPL36AP15, INHBE, PABPC1P1, ZNF415P1, ST8SIA3, OR7E117P, SPTSSB, CCDC77, NEO1, CTC-421K24.1, CHRNB4, CASP2, RP5-864K19.6, RP11-247I13.6, MRPL53P1, RP11-161H23.10, UGT3A2, ENPP7P5, RP11-792A8.3, CAB39P1, SLC25A39P1, RAB25, RUBCNL, RP11-62J1.3, GPR19,
ZNF571, CSE1L, ALG8, RP11-330L19.2, TAC3, BTF3L4, AIM2, TBL1Y, CBX5, CXCR4, NPY, CGN, CPAP, H2AC16, DTL, RP4-800M22.2, RP11-357G3.2, OVOL2, RDH12, HASPIN, DUSP6, NUP50, RPS6P25, KCNK10, JADE3,
RP11-487I5.4, CEP72, RP11-167N24.3, RP11-95J11.1, CHEK1, NUCLEOLIN, RP11-139K1.2, RP11-142C4.4, SLC7A1, ACVR2B, ACTL8, EZH2, NUCLEOLINP1, RP11-533K9.3, STIL, RP11-175P13.3, CACNG4, POLE, AADAT, RP11-214K3.5, EXO1, KIF4A, RFC3, EPHB2, TSEN15P2,
BRPF3, PNN, RPS3AP43, GINS1, SPDL1, RPL6, NBR2, SMARCC1, MCM8, SRSF3, CGA, AFF2, CLDN2, NCAPH, PSMC3IP, HELLS, NKX2-3, KIT, AC009014.3, AC021876.4, ETV5, MCM10, PROKR1, TRPM6, CTCF,
DCLRE1B, ODC1, AJUBA, SLC16A9, RPL17P22, HACD3, CNOT1, SLC35B4, DEPDC1B, ZNF134, RPL7P25, DDIAS, SOFU1, ZNF92, LMO2, AMOT, FIRRM, MASTL, GLYATL1P2, GLI2, RP3-399J4.4, ZNF608, STXBP5L, SPRY4, SETP10,
SMC1A, TPM3P6, KDM6A, RP11-65E22.2, SP1, FSHR, COL2A1, KIF23, ESPL1, AC007394.3, SLC10A5, AC012501.3, ZNF695, PRRC2C, RP11-427P5.3, RP11-325L12.5, ESRP1, ENPP7P8, P3H2, RP11-201O14.2, RP11-357G3.1, F2RL2, ST8SIA2, PSTK, SOST,
SEPTIN3, ZNF85, SLC6A2, ACRV1, RIOK1, LAMA1, RP11-365D9.1, MASP2, CTAGE14P, GGT3P, SAP130, GPR171, ZNF124, FBLN7, AUNIP, OR7E7P, BNIP3P39, PHB1P19, LRRC4, PPFIBP2, CDC45, MAK, RP11-155G14.5, RP11-598P20.3, URB2,
FOXF2, THAP5P1, BRIP1, ZDHHC23, SLBP, TIAM2, ZC4H2, CCDC34, EXPH5, RP11-576C12.1, TJP1, NIPAL4, ERRFI1, POLHP1, RP11-173M1.5, PABPC1, CPSF3, NUP214, HMGXB4, KIF24, LAGE3P1, AMER3, FANCD2, SINHCAF, BAZ1B
